Organism: Homo sapiens
Source: Harmonizome dataset COMPARTMENTS Text-mining Protein Localization Evidence Scores
Set type: cellular component
Association: protein-cellular component associations from automated text-mining of biomedical literature
Measurement: association by text-mining

Genes (7):
FANCM, FANCD2, STRA13, CENPS, H3-7, H3-3B, H3-3A

Gene list: fancm-mhf complex
A protein complex contains the proteins FANCM and MHF, or their orthologs, plays an essential role in DNA remodeling, protects replication forks, and is conserved in eukaryotes. (Gene Ontology, GO_0071821)
